Organism: Homo sapiens
Source: MSigDB 2026.2.Hs, GO biological process

Members (13):
AGER CEBPB CLEC12A FCGR2B HLA-B HLA-G HMGB1 LGALS9 LILRB1 LILRB2 MIR223 TMEM176A TMEM176B

Set: GOBP_REGULATION_OF_DENDRITIC_CELL_DIFFERENTIATION
regulation of dendritic cell differentiation
Exact source: GO:2001198
